Relations of Homo sapiens SPO11 in curated interaction databases, through Pathway Commons

SPO11 interacts with ESR2 (BioGRID) [PMID 29509190]; HNF1A (BIND) [PMID 14988562]; TCF4 (IntAct/BioGRID) [PMID 32296183]; TUBB8 (BioGRID) [PMID 33961781].